Set: TAL1 30185409 ChIP-Seq HPC Mouse BoneMarrow Leukemia
Species: Mus musculus
Database: Enrichr library ChEA 2022
Study: PMID:30185409
Set type: target genes near binding peaks of a transcription factor in ChIP experiments
Resource: https://maayanlab.cloud/chea3/

Genes (2154):
Cfhr3, F2r, Zswim2, Rprm, Nrip3, Txndc5, Fig4, Arl5b, Foxa1, Mmp21, Agbl4, Rbp1, Sync, Rprd1b, Dnajc11, Tfec, Pspc1, Tbck, Pex2, Tmem171, Pfkfb1, Cdan1, Slc45a4, Myof, Akr1d1,
Sybu, Adgb, Lrpprc, Kat6b, St18, Tfap2b, Bin3, Fbxl17, Tasp1, Adcy9, Stxbp5l, Grm3, Mff, Ankrd69, Chst7, Ccdc60, Rab30, St3gal3, Mep1b, Ugt2a1, Tram1l1, Btrc, Galnt10, Rd3, Arl14epl,
Tiam1, Anks1b, Plagl2, Pax3, Ttyh3, Dram2, Copg2, Gucy1a2, Vwf, Rpap2, Tnfsf15, Txn2, Nos3, Prkar2b, Trmt5, Gsk3b, Pkp1, Syde2, Nanos2, Tmem219, Pcdh17, Park7, Mstn, Cited2, Ranbp17,
Csmd3, Larp1, Prkd1, Lrpap1, Abcg2, Abtb2, Hdgfl1, Flt1, Hsf2bp, Myo16, Rasd2, Atg14, Mplkip, Map2, Atg16l1, Cpa6, Mapkapk2, Fap, Tcf7l2, Cubn, Sowahb, Dpy19l3, Rmdn3, Fsd1l, Coro2a,
Lrrtm4, Slc19a3, Memo1, Ugt3a2, Kctd4, Aard, Skap2, Calml4, Klhl28, Jak2, Gtf2b, Gcsh, Kat2b, Ctcf, Tuba4a, Cd38, Man1c1, Atic, Ostf1, Trpm1, Lcorl, Sorbs1, Pepf, Lnpep, Ifne,
Sdccag8, Pih1d1, Rpl31, Cep290, Cacng1, Itih5, Myf5, Snx4, Hdhd3, Smim12, Sec61g, Ppfia2, Slc12a3, Ppox, Galnt7, Pds5a, Map4k1, Nbeal1, Src, Cd46, Sftpb, Lrrc70, Snx13, Meis1, Mecom,
Rad21, Atad5, Lmbrd2, Dhx16, Rnls, Aldh1a1, Lrrn3, Rfx5, Abca4, Has2, Lipi, Mzt1, Atg7, Klhl1, Esam, Gmpr, Fgf2, Eed, Fut8, S1pr4, Atf6, Arhgap17, Ptgis, Glra3, Tdo2,
Lipc, Ostn, Hdac9, Rcl1, Smim20, Lin7a, Brf2, Ankrd46, Cyp4b1, Pou2f1, Hmgcll1, Rp1, Trpc6, Spc25, Donson, Pawr, Slx4ip, Olfm3, Lrrc8c, Ttll11, Mbtps1, Pcm1, Gpcpd1, Rasa3, Zcchc7,
Col28a1, Gcm1, Gypc, Agrp, Cdc16, Kcnb2, Lyl1, Terf1, Stt3b, Col14a1, Wnk1, Dpcd, Il18bp, Scaf8, Dgkb, Arl6ip6, Eif3h, Tmem131, Nol11, Anapc16, Tmeff2, Srpk2, Fgfr3, Dtnb, Pde8a,
Col18a1, Urod, S1pr1, Phlpp2, Slc46a2, Rxfp2, Svopl, Frzb, Cdc27, Mgme1, Rnf216, Prkca, Prlhr, Gpr137c, Klhl6, Slc22a6, Fgf20, Adam10, Naglu, Spink7, Rpe, St8sia4, Ccdc7a, Mapk6, Gpc5,
Smim1, Pik3c2a, Impg2, Ank1, Parva, Mrps11, Rnf17, Ndufb6, Pex12, Ptgr2, Acin1, Cp, Txlnb, Glra1, Frk, Mettl4, Syne2, Nr2c2, Klf10, Neil2, Ryk, Tmod1, Faf1, Klf7, Sipa1l1,
Tshb, Mdn1, Ccni, Copz1, Hey1, Themis, Tmem178b, Ptchd4, Krr1, Tek, Tecrl, Mafk, Chd2, Il20rb, Cat, Fbxo2, Trim24, Chit1, Arhgap15, Slc22a23, Tmem44, Apeh, Kif20b, Phip, Slc6a14,
Myb, Tnni3, Ikzf1, Spesp1, Plek, Ralyl, Tmem196, Spcs3, Slc44a2, Slc30a10, Lox, Aadac, Magi3, Mbnl1, Dync1i1, Pole4, Pomp, Calcr, Vstm2a, Prtg, Itsn1, Rbm38, Hpcal1, Meox2, Twist1,
Chrm2, Dlgap1, Bank1, Rps13, Unc5c, Epha6, Gmds, Sipa1, Thumpd2, Spata17, Pex3, Wdpcp, Ppm1f, Coro6, Ankrd6, Vwde, Mcm6, Wdr37, Stard8, Cpox, Appl2, Cnot4, Piwil1, Stac, Stard3nl,
Tpte, Eea1, Cacna2d1, Tma16, Fbxl3, Psen1, Mavs, Traf3, Taf1d, Mgst3, Fads3, B4galt1, Nkx3-2, Cfl2, Frem2, Cep170, Pabpc1, Polr2e, Ptdss2, Dph5, Meis2, Cck, Ripk2, Wipf3, Stag1, Osgin2,
Gls, Hcrtr2, Camk4, Zbtb46, Gpm6a, Agmo, Myo9a, Itpripl1, Gtf3c5, Tlr2, Sec61b, Gmnc, Gcdh, Racgap1, Foxc1, Nup62, Mfsd2b, Adarb2, Pou2f3, Exoc1, Vma22, Rreb1, Sdc3, Trpc1, Cacna2d2,
Krt24, Atf7ip2, Slc25a17, Ptma, Smdt1, Pkia, Prkra, Habp2, Lrrc7, Abcc1, Nccrp1, Epha5, Wrn, Pou6f2, Mylk3, Por, Susd2, Tmem38b, Rnf222, Polr3h, Sphkap, Rbm19, Nkx2-6, Robo2, Bet1,
Plcb1, Tpd52l1, Ktn1, Scg3, Hmgcr, Lbr, Atp1a1, Wdr7, Stat1, Sp8, Ncoa3, Gna12, Kcnc1, Thbs1, Adora3, Mtss1, Foxj1, Slitrk1, Atp2a3, Styk1, Nedd4, Reg3g, Ube2e2, Ranbp3l, Ahi1,
Cand2, Khdrbs2, Abcb5, Magi2, Aff1, Cacybp, Spata4, Adad1, Synrg, Mpg, Bhlhe41, Ccdc85c, Chfr, Eef1a1, Eya1, Klhl11, Pou2af1, Klhl25, Selplg, Efhd1, Aldh5a1, Asns, Rgs18, Tbc1d14, Scnn1b,
Trappc11, Ror1, Exoc6, Ppp1r3b, Hus1, Wdr41, Crisp3, Nrgn, Dmxl1, Iqsec1, Arb2a, Caprin1, Cdh8, Ctbs, Ppp1r13b, Ccdc138, Myo15b, Cysltr2, Myzap, Spata19, Nhsl1, Vgll3, Nfib, Cttnbp2, Lix1,
Lpl, Pkhd1l1, Nbas, Eif2ak1, Rogdi, Sesn1, Col12a1, Aplf, Ccdc82, Oxgr1, Tgfbr1, Pdzk1ip1, Cldn18, Gas1, Dcp2, Musk, Atoh8, Aldh8a1, Mib1, Rfx3, Anxa1, Ccng2, Negr1, Camk2d, Ccl17,
Psmd7, Kcnmb2, Rabgef1, Gtf2e2, Rab42, Ifna6, Rfesd, Tpgs2, Smc4, Slc18a1, Nme7, Fam171b, Plxnc1, Nme3, Prkacb, Smchd1, Nefh, Ndfip2, Bin2, Nfe2l2, Mob3c, Adam32, Snai2, Hormad2, Gng2,
Med13l, Bmpr1a, Atg10, Akap5, Macrod2, Drd3, Nalcn, Alas2, Rttn, Hs6st1, Mettl15, Tnfsf11, Slc2a9, Tmem42, Fbxl4, Gsap, Nefl, Npbwr1, Dkk1, Pgr, Foxp4, Ndufa12, Cbln2, Ppp1r9a, Eda2r,
Sgk1, Ccdc12, Nol4, Mtap, Zranb3, Ppig, Stk3, Pou1f1, Mfsd6, Kif16b, Prkab1, Glmn, Myo3b, Mrpl1, Mylip, Dhx9, Dao, Ednrb, Prc1, Insl6, Crh, Impdh2, Spns2, Gpbp1, Sqle,
Inpp4b, Kif2b, Rhof, Homer3, Dmrta1, Tbl3, Col11a1, Mbd5, Esr1, Znfx1, Areg, Hey2, Asb7, Slc5a12, Stk25, Dpy19l1, Bcr, Itga3, Pecam1, Itgb3, CLCA4, Plekha2, Gnao1, Isca1, Kcns2,
Tnik, Ifitm10, Glg1, Itga2b, Srp19, G2e3, Slc16a7, Gtpbp1, Pclo, Btg2, Ptprh, Uchl3, Ncam2, Kcnk12, Il12a, Nsd1, Wdr17, Irak1bp1, Usp15, Rtp1, Sptan1, Ap5m1, Ninl, Wt1, Cftr,
P4ha1, Ppp1cb, Ahr, Gp6, Anp32a, Rbm5, Tslp, C2cd5, Lcp2, Bid, Dapk2, Sntg2, Zeb2, Exoc6b, Bola3, Proz, Paqr6, Hnrnpm, Parvb, Cdc7, Slc25a29, Jrkl, Reep1, Usp4, Rab11a,
Ugcg, Erg, Cxcl3, Trim55, Ccrl2, Bcas2, Ssr1, Mks1, Klhdc2, Ahctf1, Gnl2, Kcnq5, Arhgef28, Mknk2, Mmaa, Rnf11, Zfpm2, Cluh, Abca12, Klhl29, Wdr76, Taf1a, Map2k4, Mocs1, Creb1,
Lrrtm2, Etaa1, Hebp2, Tti2, Cbx7, Amn1, Hgf, Mta3, Cdc50a, Rcn1, Kcnj2, Mpc1, Cpb1, Lipf, Evx1, Chac2, Clvs2, Popdc3, Aqp8, Fancc, Prpf18, Gabre, Smim15, Nck2, Ston2,
Crtam, Stim2, St3gal6, Erbb4, Hs3st4, Fth1, Yipf6, Phf12, Panx1, Cfhr1, Irs2, Azin1, Dlg1, Rxfp1, Eml6, Hcn1, F11, Prex1, Clic4, Herc1, Kdr, Wwox, Epgn, Fscn3, Slc45a1,
Csf2rb, Acads, Hgfac, Tmcc2, Hes1, Usp46, Dlx1, Slc17a6, Nt5e, Cdk6, Prdm14, Gfral, Ap1s3, Ap1m1, Pyurf, Camta1, Rgs2, Acox2, Clns1a, Zbtb7a, Tpp2, Rbm44, Nts, Mtx2, Arhgap10, Arhgap21,
Lhx8, Ptpn1, Ptprd, Pepd, Gabrg2, Ubr7, Apip, Parp8, Acvr1c, Lrrc71, Epor, Fgf3, Nav3, Map7, Phkg1, Sclt1, Asap3, Folh1, Spin4, Ajap1, Sgms1, Efhd2, Pigv, Ing3, Nkain2,
Dmrtb1, Cct2, Sh3bp4, Abcb10, Nrip1, Angptl1, Hbs1l, Sdc1, Spats1, Dpys, Cdh12, Arhgap26, Nab1, Mctp1, Ubr3, Psapl1, Lrfn5, Pkd1l3, Slitrk6, Vps13b, Npas3, Cpeb4, Itm2a, Fgf7, Zdhhc3,
Arhgap28, Galnt2, Tpra1, Rps6, Ptprj, Cdh17, Gp9, Gramd1c, Cetn3, Asah1, Vti1a, Vsig8, Pgk2, Sox6, Sdr42e1, Slc1a3, Ccdc177, Gata1, Dnajb9, Nprl3, Pitpnm2, F2rl2, Cdh9, Ptpn9, Snx3,
Prdm11, Sema4d, Camk2b, Neo1, Prrg1, Cdh20, Rffl, Nyx, Papola, Slc20a1, Bbc3, Nos2, Oit3, St3gal1, Ccna2, Col10a1, Hes5, Gxylt1, Ift80, Pkn2, Myo10, Rpusd4, Syf2, Bcl6, Mapk10,
Mbp, Prg2, Emcn, Sema4g, Ucp3, Angptl3, Rnf10, Pbx3, Lrtm2, Rsbn1l, Pom121, Crim1, Ly86, Ulk1, Ccdc68, Col3a1, Pax6, Cadm3, Cntnap1, Azi2, Ube3a, Usp40, Kcnq4, Adam29, Wdr49, Tra2b,
Slc6a3, Rlf, Col1a2, Taf4b, Jph2, Fer, Gclm, Thrb, Creg2, Rtn1, Cgnl1, Aak1, Cox4i2, Pigl, Kel, Cyp2r1, Vim, Zfp42, Hectd1, Tmem123, Rxra, Zmiz1, Gulp1, Sla, Rbms3,
Nudt7, Sik1, Dcn, Gpr39, Chrne, Nfatc1, Mpp4, Ano3, Csf2ra, Wdr48, Cpne7, Top3a, Ccdc34, Sycp1, Unc80, Gabra2, Manea, Rapgef2, Hipk2, Nedd1, Sfrp1, Akap6, Zbtb20, Sema3d, Tspyl5,
Eif4g3, Clta, Anxa10, Ebag9, Amotl1, Dis3l2, Clec16a, Syt14, Fam227b, Mcph1, Lims1, Kifap3, Lingo2, Uqcc5, Sec23ip, Selenbp1, Akap10, Ankrd7, Cav3, Dnajb8, Relt, Lars2, Acadsb, Ddah1, Kif13a,
Elac2, Ntng1, Ppp1r9b, Dapp1, Lrrc63, Cnnm2, Mrpl35, Nipal2, Kcnip4, Arhgef10l, Pou3f2, Chsy1, Eif3e, Scaper, Cnih3, Hltf, Ppp2r1b, Spopl, Hpgd, Ulk3, Lgmn, Abca9, Bnip3l, Plcg2, Agap1,
Prcp, Socs1, Gimap6, Nek1, Slc35d3, Arhgef11, Slc4a4, Spanxn4, Aktip, Klrd1, Mgll, Cnbd1, Ctnna2, Daam1, Ulbp1, Ralgapa2, Asph, Enam, Kdsr, Gja1, Nxpe2, Tox3, Rnft1, Efnb2, Ucp1,
Uggt1, Akt3, Klf6, Ifngr2, Dock3, Ccdc89, Stox2, Ablim1, Orc4, Rere, Ufl1, Adnp2, Slc39a3, Tbx18, Smug1, Pag1, Ifit1, Pnma1, Nek7, Top2b, Sprr4, Atp6v1h, Gria2, Hic2, Rnf133,
Herc3, St6galnac5, B4galt5, Srek1, Dsg3, Sucnr1, Scn3b, Shisa6, Lrrc3b, Fbln5, Zdhhc14, Nacc2, Lrrk2, Kcnh8, Csgalnact2, Cdc42, Nrarp, Erp27, Hace1, Trim33, Slc25a13, Ggt6, Cd2, Fsip2, Mrpl21,
Rasgef1c, Hk1, Slc40a1, Scn1a, Cebpe, Pcdh10, Tmod3, Ptpn13, Urgcp, Sema3c, Arhgap20, Wnk4, Muc4, Tank, Trappc9, Mvb12b, Tmem191, Ier5, Cideb, Ap4s1, Vwa5a, Tmx3, B3gnt6, Luzp2, Acacb,
Bcl2l14, C2, Serpina10, Edil3, Robo1, Mamdc2, Tnfaip8, Ppp1r15a, Notch1, Tyrp1, Ptprr, Tubb3, Cdk7, Cyth3, Filip1, Jarid2, Nuak1, Gab2, Cggbp1, Kctd17, Rab28, Tmem68, Gtf2a2, Cdrt4, Nphp4,
Plekhb1, Esrp2, Rhbdf2, Il20ra, Prrt4, Tmprss11f, Spock3, Prdm13, Adamts20, Saxo6, Arhgap5, Samd9l, Grm1, Ryr3, Irf2bpl, Ptpn12, Nrxn1, Ufsp1, Hmcn1, Il31ra, Coro1c, Micall2, Psme4, Sgcz, Tex29,
Gfod2, Poc5, Glcci1, Stk35, Kncn, Scube2, Ipo5, Ggta1, Tead1, Ralgapa1, Slc30a8, Actr2, Fhl5, Mipol1, Ninj2, Hlx, Sla2, Crem, Cenpo, Egr1, Clint1, Hbp1, Orc2, Hapln1, Htr1f,
Tenm3, Bod1, Lce1f, Slc16a11, Ccnt2, Commd3, Lsamp, Tmcc3, Atp6v1c1, Corin, Rpia, Crispld2, Aftph, Setmar, Chrdl1, Rnf148, Il2, Eny2, Neto2, Gpr158, Cacna1a, Zbtb38, Fem1b, Grik3, Gpr63,
Zfpm1, Lgalsl, Sorcs3, Dusp19, Hnrnpu, Eaf1, Dlg5, Ccdc80, Prr3, Scrg1, Slc30a1, Plekhg3, Akip1, Rasip1, Il17rd, Timp2, Prkcsh, Stim1, Aunip, Tcea1, Acsf3, Ndfip1, Cxxc5, Smg9, Iqub,
Itga8, Ddb2, Ahnak, Cers4, Pla1a, Ttc9, Prrc2b, Grap, Tox, Bend7, Gcnt1, Dgkz, Pdha2, Rasa1, Rims2, Usp14, Fgf14, Sack1b, Actl6a, Acaca, Dync2h1, Pik3r1, Ccbe1, Zbtb16, Pnpla1,
Cttn, Snx7, Ptprz1, Trim52, Atxn7l3b, Acvr2a, Smad1, Sik3, Igf2bp2, Nptn, Nyap2, Cdkn1c, Cngb3, Tbc1d9b, Fgf12, Rap1b, Dhrs7, Tgm2, Hnrnpa3, Trhde, Mdga2, Chst11, Sox7, Dcun1d1, Cr2,
Api5, Sord, Tg, Grm5, Cct6b, Tmem179, Dhrs3, Sytl3, Grpel2, Zpbp, Odc1, Nav1, Plcz1, Dact1, Dusp2, Hunk, Rag2, Klhl12, Dok4, Coprs, Nln, Hivep1, Stxbp6, Gas7, Kcnt2,
Tmem26, Csmd1, Actg1, E2f3, Rasef, Fat2, Cyp26a1, Dock8, Lum, Kpnb1, Rheb, Thsd7a, Pnoc, Gjd2, Ppm1l, Asic4, Kdm6b, Ippk, Tmtc2, Dock10, Alx1, Fermt3, Pdxdc1, Lgr4, Wdr70,
Efcab3, Prss23, Rftn1, Sulf1, Zfyve27, Atp8a1, Rfx8, Pcmt1, Mdfic, Kcnj1, Utrn, Sorbs2, Echdc1, Plcl2, Chrac1, Tbc1d2b, Wipf1, Gin1, Prkdc, Pnpo, Sema3a, Nkain3, Sprr2d, Il12rb2, Crisp2,
Adamts3, Traf5, Ercc3, Nr3c2, Glrx5, Heph, Mki67, Syt4, B3galt1, Insm1, Meox1, Tbx20, Klrg1, Fignl1, Bmp2k, Ltc4s, Tpk1, Tekt2, Spink5, Vps13c, Cav1, Onecut1, Kidins220, Dsg2, Cc2d2a,
B3gnt7, Fads1, Sprr1b, Mbip, Pmp2, Arhgef12, Rassf3, Gpr85, Sorcs1, Gpr84, Sh3glb1, Usp6nl, Lancl2, Tbc1d7, Polr3a, Abcb11, Ints12, Ankfy1, Pdp1, Tnip3, Polr3e, Tbc1d5, Vegfc, Ptgs2, Rap1a,
Uggt2, Hook1, Gne, Efcab14, Hyls1, Extl3, Syt1, Fer1l6, Lmod3, Zwint, Arsa, Arhgap23, Shisa9, Rnd2, Epg5, Slco2a1, Dnm2, Kcnj5, Rrn3, Tmem18, Emilin2, Socs6, Ric3, Cnr1, Map2k3,
Opn4, Rpl32, Cdk5rap2, Aff4, Thoc1, Tinag, Cntnap4, Zranb1, Svil, Ccr4, Cnot6, Pacrg, Tbx4, Fut9, Chst9, Slc10a2, Cntn6, Ppp1r15b, Epha3, Cyp26c1, Ezr, Gabrg1, Pigm, Phlda1, Slc3a2, Arhgap19,
Cers6, Lyrm9, Sun3, Cmip, Stoml2, Cntn5, Cpn2, Chn1, Igf1, Rbm46, Slc4a10, Tfg, Hps1, Dip2c, Foxn3, Kif18a, Golph3, Vps13a, Uba7, Zmynd11, Tmprss15, Zc3hav1l, Lrguk, Mnx1, Birc5,
Clec14a, Snapc1, Angpt1, Intu, Ppa2, Krtap11-1, Fbxw7, Cfh, Egln3, Tmem60, Umodl1, Scgb1a1, Slc35b1, Rab4a, Nek6, Tec, Emb, Fam13c, Zdhhc12, Irx5, Flg, Dlc1, Pcdhb2, Fars2, Fam13a,
Kcnk1, Mapkbp1, Neurog2, Rab38, Edf1, Omd, Dlx6, Cxcr5, Ppp1r3a, Sun1, Fam180a, Pkib, Hyal4, Haus1, Ttc39a, Ina, Lmx1a, Mrm1, Phtf1, Snx9, Prkg2, Ccr1, Foxj2, Wdr77, Tomm7,
Vps37a, Neil3, Ruvbl2, Pde4d, Cldn16, Spta1, Mef2a, Mycbp2, Ubash3b, Cmas, Ankar, F2rl3, Ubtd2, Hic1, Pdlim3, Tex35, Hipk1, Clic3, Cd53, Ccser1, Zc3h12a, Enthd1, Erc1, Armc6, Klrc1,
Ephx3, Smad7, Cd247, Nova1, Ddx1, Itgb6, Fzd10, Msr1, Mpdz, A1cf, Ptprb, Nom1, Rbms1, Ubac1, Axdnd1, Nxph2, Armc8, Zmynd8, Ptpn20, Phf21a, Map4k5, Cast, Pabpn1l, Csnk2a2ip, Ap5s1,
Gdf6, Gypa, Slc16a10, Ints10, Tmed5, Dph3, Prr16, Serpini2, Ppfia4, Tomm40, Grtp1, Pcdh9, Wdr18, Hectd2, Stat5a, Tusc3, Myot, Papss1, Ddx19a, Trhr, Dppa4, Rlbp1, Tmem72, Ncoa4, Usp47,
Adrb2, Cdh18, Slc14a2, Runx1, Ndst3, Synj2, Cltc, Aplp1, Zdhhc20, Rpl10l, Gphn, Mims1, Bbs4, Cyld, Nap1l4, Lrrc69, Brip1, Iqgap2, Slc4a1, Slitrk5, Cep68, Fnbp1l, Mast2, Ddx60, Ptprk,
Adar, Rgs22, Alkbh3, Ptn, Runx1t1, Efemp1, Gja4, Rab18, Fads2, Lmbrd1, Elmod1, Cdh19, Pla2g4a, Cxxc4, Umps, Tspan5, Micu3, Tram1, Arg1, Arhgef26, Snca, Ankrd50, Plac8, Ndrg4, Mrps23,
Peg10, Reep6, Kif26b, Wscd1, Zdhhc2, Vwa7, Dtnbp1, Ccer1, Trim8, Nipbl, Eri2, Gnaq, Rgs10, Tanc2, Pim1, Laptm5, Lgr5, Mrpl15, Gfm1, Gna14, Ankrd12, Rnf130, Ifnar1, Stard13, Stat4,
Smc2, Ccnj, R3hdm4, Scmh1, Tm9sf3, Fryl, Vdac1, Akap7, Wif1, Mapt, Prmt6, Cmbl, Zfhx3, Ube2e3, Unc5d, Wdfy3, Lrrfip2, Pabpc4l, Fnip1, Wdr72, Fbxw11, Dcaf10, Prkaa2, Cog7, Lpar6,
Trpc7, Npm2, Rsrc1, Mrc1, Il17b, Lrp1b, Vps37b, Rpl27a, Ino80, Cenpw, Yipf7, Nfkbiz, Hhex, Slc38a2, Nrtn, Ddx10, Znrf2, Dcbld2, Phlda3, Slc9b1, Rybp, Vps13d, Calcrl, Tigd4, Tsc22d2,
Nqo1, Vamp5, Apbb2, Slit1, Tusc1, Slc25a26, Sema3e, Csf1r, Unc13d, Daglb, Itsn2, Atp2b4, Vcan, Cd244a, Tph2, Arl4a, Rragc, Tdrd3, Picalm, Ubp1, Klhl35, Popdc2, Lrrc52, Clock, Mims2,
Chd9, Neurod4, Wasf2, Pspn, Rictor, Samd14, Bysl, Wnt2, Rassf9, Best1, Tbc1d12, Msh6, Chgb, Matn3, Dab2ip, Alpk1, Itga2, Gnat3, Lce1b, Hao1, Sh2b3, Zeb1, Tmem14c, Lctl, Rbpms,
Akap14, Mbnl2, Fam174a, Tmem236, Nek11, Arl13b, Hoxd10, Tmprss13, Ets1, Htr7, Hadh, Cd81, Scn11a, Rpgrip1l, Hpgds, Hivep2, Gpr37, Rps23, Plcxd3, Mcoln2, Ltv1, Pigq, Wbp4, Emc7, Spag16,
Galntl6, Muc19, Scrt1, Eml5, Gata6, Vcl, Hsf2, Ccdc175, Ywhah, Fcho2, Cnot11, Spred2, Kcnh7, Stxbp5, Dr1, Fmn2, Ascl2, Dync2li1, Stambp, Chmp3, Eif4g2, Lrrc4c, Xrcc4, Rab3gap2, Smc6,
Dzip3, Triml1, Gpr141, Pip4k2a, Pcdh18, Lelp1, Gosr1, Clrn3, Ift70b, Mtdh, Phf14, Septin7, Ppp2r5a, Clic5, Yeats2, Pcp4, Vav3, Stard9, Pgk1, Stmn1, Cox5a, Agfg2, C9, Tspan9, Ap3b1,
Chd4, Mlf1, Smo, Smox, Mapk4, Vangl1, Ei24, Prf1, Pld4, Prcc, Mmp15, Exoc4, P2rx7, Dnajc1, Tfrc, Fgf10, Fam221a, Sgce, Mtf1, Prune2, Gpc1, Susd4, Tacc1, Nbea, Kcnd3, Tmem126b,
Slc16a6, Lrrc40, Rbp2, Fat4, Casp12, Aga, Metap2, Clec12a, Gabra1, Mab21l2, Was, Tmem163, Reln, Eif5a2, Banp, Mrpl36, Ctsc, Chsy3, Abt1, Slc23a3, Hsd17b12, Kiss1, Rgs13, Ell2, Sncaip,
Gprc6a, Myo1d, Tle4, Map4, Tulp1, Fech, Prrc1, Cox6b2, Abca1, Ube2h, Fmnl1, Dhx15, Ccdc88a, Zar1l, Rrm2b, Amfr, Scyl3, Serp2, Kcna4, Hcn2, Arf1, Apoa1, Dagla, Dusp4, Rtn4ip1,
Mipep, Paip2, Ubtf, Ttc7b, Eral1, Csn2, Elmo2, Pard3, Tnfrsf8, Dctn4, Eqtn, Smtnl1, Usp53, Cdkl1, Mis18bp1, Gprin3, Slco1c1, Depdc1b, Kera, Tgm3, Wnt3, Adra2a, Lama3, Sec14l4, Pcdh20,
Nell2, Slc8a1, Tacr3, Cd47, Dlg2, Sec61a1, Ago1, Naf1, Tom1l1, Tfpi2, Ntpcr, Adm, Ccdc73, Trim15, Lat, Cabyr, Aqp4, Thsd1, Paqr7, Csn1s1, Ly6d, Gabrb2, Golgb1, Fzr1, Mnat1,
Ube3c, Schip1, Srm, Shisa5, Sucla2, Xxylt1, Hepacam, Capn8, Gse1, Slc1a2, Pttg1ip, Tmx1, Atg5, Yrdc, Tnni3k, Nmd3, Pfkp, B3gnt2, Pfn2, Adamts6, Srd5a3, Crtac1, Dok6, Nanog, Dach1,
Cd226, Pja2, Dsel, Serpini1, Edem2, Prkcd, Ufm1, Add1, Ptpre, Sobp, Bhlhe22, Qtman, Sec62, Chd1l, Adam19, Bche, Hs2st1, Emc4, Prr5l, Rbbp8, Slc38a10, Ppif, Rep15, Treml2, Pgm5,
Ncf4, Sgsm3, Gria4, Cep44, Spag1, Cylc2, Parp12, Klhdc4, Cntnap2, Ccr2, Septin11, Rap1gap2, Medag, Pigc, Atxn2, Clk3, Slk, Slc22a1, Chd1, Pmm2, Pdcl3, Nr3c1, Sstr3, Jakmip2, Serinc5,
Tnfrsf11b, St6gal1, Dhrs4, Npc1, Dck, Tll1, Mdga1, Macc1, Mtmr3, Magi1, Rnpc3, Htr4, Pgpep1l, Art4, Coq3, Nox3, Grhpr, Psmd14, Tspyl2, Cnot6l, Lpin2, Ormdl3, Xrn1, Kctd10, Gadd45g,
Hif1an, Galnt13, Cd200, Tnfaip2, Krt80, Mef2c, Ebpl, Tspan18, Hmbs, St3gal2, Slc13a4, Cpe, Bard1, Trabd2b, Podxl, Ust, Acat2, Allc, Me1, Mpzl1, Capza2, Il15, S1pr3, Mtnr1a, Fam171a2,
Vdr, Inf2, Tmem132b, Mthfr, Pik3cb, B4galt6, Pde4b, Ccnd3, Smad6, Wdr26, Pdzrn4, Sh3pxd2a, Abce1, Atmin, Scfd1, Mgat4c, Plvap, Kcnn2, Tcf21, Odf1, Pcbp1, Clcn3, Immp1l, Elmo1, Pth2r,
Panx3, Egfr, Alcam, Snap25, Flrt2, Tfdp2, Cdh5, Cd36, Csnk1g3, Nrn1, Fbxo48, Cirsr, Cmc1, Fbxo9, Cdh7, Stx19, Pcdh7, Ndnf, Crp, Cyp7b1, Ccdc39, Gorab, Mei4, Arhgap31
